viral budding via host ESCRT complex
Bos taurus, Gene Ontology annotations

Viral budding which uses a host ESCRT protein complex, or complexes, to mediate the budding process.

Identifier: GO:0039702
Parent terms: is a viral budding
Aspect: biological process
Evidence codes: IEA electronic annotation

Genes annotated directly: involved in, IEA (10):
CHMP1B, CHMP3, CHMP4A, CHMP4C, CHMP5, CHMP6, VPS37B, VPS37C, VPS4A, VPS4B
